Organism: Caenorhabditis elegans
Source: WormBase anatomy annotations

Genes expressed here (33):
- acr-5 (Acetylcholine receptor subunit alpha-type acr-5): WBPaper00060815
- cam-1 (Tyrosine-protein kinase receptor cam-1): WBPaper00003851
- ceh-44 (Homeobox protein cut-like ceh-44): WBPaper00060123 | enriched, WBPaper00061340
- ceh-6 (Homeobox protein ceh-6): WBPaper00004617; WBPaper00060123 | enriched, WBPaper00061340
- dop-2 (Dopamine receptor 2): WBPaper00060815
- exc-7 (RRM domain-containing protein): WBPaper00058767
- flp-12 (FMRF-Like Peptide): WBPaper00024197; WBPaper00060815 | enriched, WBPaper00061340
- flp-26 (GGAGEPLAFSPDMLSLRF-amide): WBPaper00060815 | enriched, WBPaper00061340
- frpr-14 (G-protein coupled receptors family 1 profile domain-containing protein): WBPaper00062108 | enriched, WBPaper00061340
- glr-4 (GLutamate Receptor family (AMPA)): WBPaper00004567; WBPaper00060815
- hlh-34 (Helix-loop-helix 34): WBPaper00061914 | enriched, WBPaper00061340
- ida-1 (Receptor-type tyrosine-protein phosphatase-like ida-1): WBPaper00004433 | enriched, WBPaper00061340
- inx-12 (Innexin-12): WBPaper00034741
- lad-2 (Ig-like domain-containing protein;Neuroglian): WBPaper00060815 | enriched, WBPaper00061340
- lgc-57 (Glycine receptor subunit beta-type 4): WBPaper00015370; WBPaper00060815
- lin-11 (Protein lin-11): WBPaper00004906; WBPaper00060815 | uncertain, WBPaper00003025
- lin-41 (Protein lin-41): WBPaper00061922
- madd-4 (Protein madd-4): enriched, WBPaper00061340 | uncertain, WBPaper00040335
- magi-1 (Guanylate kinase;Membrane-associated guanylate kinase, WW and PDZ domain-containing protein 2;PDZ domain-containing protein): WBPaper00034656
- nsy-7 (Transcription factor nsy-7): WBPaper00060123 | enriched, WBPaper00061340
- oig-1 (Immunoglobulin domain-containing protein oig-1): WBPaper00060815
- pdf-1 (Pigment dispersing factor homolog pdf-1): WBPaper00060815 | enriched, WBPaper00061340
- rig-1 (neuRonal IGCAM): enriched, WBPaper00061340 | uncertain, WBPaper00033047
- ser-2 (G-protein coupled receptors family 1 profile domain-containing protein;Tyramine receptor Ser-2): WBPaper00006180; WBPaper00024620
- srg-25 (Serpentine receptor class gamma): uncertain, WBPaper00053510
- srx-113 (7TM GPCR serpentine receptor class x (Srx) domain-containing protein): uncertain, WBPaper00060815
- srx-3 (7TM GPCR serpentine receptor class x (Srx) domain-containing protein): WBPaper00053510
- syg-1 (Ig-like domain-containing protein;Synaptogenesis protein syg-1): uncertain, WBPaper00033047
- tmc-1 (Transmembrane channel-like protein 1): WBPaper00046467
- unc-103 (Cyclic nucleotide-binding domain-containing protein;Potassium voltage-gated channel unc-103): WBPaper00005799
- unc-42 (Homeobox protein unc-42): WBPaper00003555; WBPaper00060123; WBPaper00061549 | enriched, WBPaper00061340
- unc-9 (Innexin;Innexin unc-9): WBPaper00034741
- zag-1 (Zinc finger E-box-binding homeobox protein zag-1): WBPaper00060123 | enriched, WBPaper00061340

Genes expressed here: WBPaper00060123 (12):
- ceh-100 (Homeobox domain-containing protein)
- ceh-18 (Homeobox protein ceh-18;POU domain protein)
- ceh-21 (Homeobox protein ceh-21)
- ceh-30 (Homeobox protein ceh-30)
- ceh-38 (Homeobox protein ceh-38;One cut domain family member)
- ceh-39 (Homeobox protein ceh-39)
- ceh-41 (Homeobox domain-containing protein)
- ceh-48 (One cut domain family member)
- ceh-58 (Homeobox domain-containing protein)
- ceh-74 (Homeobox domain-containing protein)
- ceh-82 (Homeobox domain-containing protein)
- ceh-88 (Homeobox domain-containing protein)

Genes expressed here: enriched, WBPaper00061340 (286):
ncs-2, F07A5.4, C10E2.2, BE0003N10.6, nlp-21, Y51H4A.1, ceh-14, F13D12.8, ser-4, T23F2.3, F49D11.4, F19C6.3, Y51H4A.8, T04F8.9, rbf-1, M05B5.3, madf-4, gnrr-7, cdc-50.B, madf-6, W09H1.4, pbo-1, F45C12.9, T20B3.14, F46B6.2,
pqn-18, unc-79, Y113G7B.11, Y57G11C.52, unc-80, Y110A2AL.4, K02D3.1, sta-1, F32D1.3, W02D9.8, H01G02.3, K08C9.5, npr-7, wht-6, K05C4.8, nlp-41, M04B2.7, lin-5, hrg-14, F44E2.10, sem-4, srab-3, abts-1, chdp-1, K02F2.5,
sol-1, vab-1, T19D12.6, ubh-1, C14B4.2, F10E9.10, hst-3.2, H04M03.3, sol-2, unc-36, W04A8.4, Y54E10BL.3, ZK546.5, nssp-22, pap-3, sad-1, nlp-50, slo-2, frpr-1, F32B5.2, gpa-7, ric-4, grl-9, F28E10.1, C03F11.4,
R11A5.3, kin-4, rga-6, nssp-42, ctbp-1, max-1, ptb-1, sra-1, B0034.5, T04A6.1, bath-37, C02B8.12, his-48, Y32H12A.6, nssp-81, nrsn-1, F38B2.4, tbc-7, M04C3.5, F56C4.4, trpa-2, T19C3.3, cest-26, nssp-18, eva-1,
aha-1, tab-1, ZK867.2, C50F4.6, magu-3, lgc-38, bath-1, npr-13, pamn-1, nssp-16, npr-3, F48A9.2, nlp-19, npr-42, ZK652.8, Y48C3A.5, shk-1, kcnl-2, F33A8.7, ent-4, calf-1, T10B5.4, nssp-5, pde-4, nlp-18,
qui-1, T10G3.8, snt-1, Y73F8A.5, hsp-70, fbxa-24, F55D12.5, snt-3, ZK177.1, his-62, ZK131.11, F55C12.4, lat-1, unc-53, T23F2.4, sbt-1, spp-24, srh-216, H09F14.1, F35H12.6, gur-4, DH11.5, W01A8.6, pbo-4, ZC581.9,
unc-104, T02G5.15, lon-2, F56F10.2, F28F9.2, trh-1, end-3, Y53F4B.43, mec-12, hpo-25, F46H6.5, R02D5.1, scrm-2, F45E1.1, lin-2, F13H8.1, D1079.1, cha-1, M03C11.1, nonu-1, C50F2.5, flp-27, ubql-1, T23F2.5, fbxa-100,
lin-33, unc-16, F15G9.1, C48B4.10, cal-2, C46H11.2, nmtn-1, far-1, nssp-1, ets-9, dlc-5, pag-3, nlp-14, flp-5, sto-4, T06F4.1, F02E11.7, tbx-2, VM106R.1, rabi-1, his-41, F57C9.6, B0361.4, scl-26, T02E9.5,
C31H5.5, plx-2, pghm-1, lin-18, nssp-30, grl-8, H10D18.1, F54G2.1, his-37, nssp-61, lron-5, rskn-2, C50E3.11, Y54H5A.2, idpc-2, egl-21, F35B12.10, npr-9, ben-1, F34D10.3, T14B4.3, K09C8.9, hmit-1.1, nssp-43, F09G8.5,
C26B9.6, ZK816.1, F57B7.2, C09D4.2, acr-3, mctp-1, ccch-2, cla-1, unc-108, F41H10.1, scd-2, nssp-45, nhr-211, glt-1, Y39G10AR.15, F13E9.11, M02D8.2, ifbp-1, unc-30, far-2, W07G4.5, F42E8.1, F33E2.10, Y17G7B.22, gst-19,
M176.5, pgal-1, acp-6, ogr-2, ZK742.6, sax-3, tpan-1, F40D4.17, mek-1, R04B3.2, inpp-1, C36C5.12, tpra-1, frpr-3, nssp-73, nssp-60, glb-23, cbs-2, dos-1, vglu-2, F32B4.5, D2023.3, lip-1, anoh-2, ZK54.3,
ZC449.4, his-35, cdka-1, nssp-15, ugt-2, nlp-8, glb-15, abu-15, eri-6, flp-14, snt-4

Structure: AVHR
Neuron, mainly postsynaptic in ventral cord and presynaptic in the ring
Identifier: WBbt:0003848
Parent terms: is a lateral ganglion right neuron; is a head neuron; is a AVH; is a embryonic cell
